Organism: Homo sapiens
Source: miEAA, miRPathDB Reactome mature

microRNAs (15):
hsa-miR-17-3p, hsa-miR-1180-3p, hsa-miR-454-3p, hsa-miR-651-3p, hsa-miR-3666, hsa-miR-301a-3p, hsa-miR-653-5p, hsa-miR-4295, hsa-miR-3667-5p, hsa-miR-615-3p, hsa-miR-16-5p, hsa-miR-6716-5p, hsa-miR-301b-3p, hsa-miR-130a-3p, hsa-miR-660-5p

microRNA set: Synthesis of active ubiquitin: roles of E1 and E2 enzymes
